Ganglioside GT3 (d18:1/14:0)
Homo sapiens, Harmonizome dataset HMDB Metabolites of Enzymes

Link: http://www.hmdb.ca/metabolites/HMDB12068
Set type: metabolite
Association: protein-metabolite associations by manual literature curation
Measurement: association by literature curation

Genes (39):
B3GALT5, B3GNT5, CD1A, CD1B, CD1C, CD1D, CD1E, CPTP, GBA2, GBGT1, GLTP, GLTPD2, GM2A, GPAA1, LBP, NPC2, PIGA, PIGB, PIGC, PIGF, PIGG, PIGH, PIGK, PIGL, PIGM,
PIGN, PIGO, PIGP, PIGQ, PIGS, PIGT, PIGU, PIGV, PIGW, PIGX, PIGY, PIGZ, PLEKHA8, PLEKHA8P1
